p130Cas linkage to MAPK signaling for integrins
Homo sapiens, miEAA, miRPathDB Reactome mature

microRNAs (6):
- hsa-miR-1268a
- hsa-miR-135a-5p
- hsa-miR-1268b
- hsa-miR-29a-3p
- hsa-miR-33b-5p
- hsa-miR-29b-3p
